hereditary spastic paraplegia 79A
Danio rerio, Alliance of Genome Resources disease annotations

A hereditary spastic paraplegia characterized by slowly progressive cerebellar or sensory ataxia and spasticity of the lower limbs that has material basis in heterozygous mutation in the UCHL1 gene on chromosome 4p13.

Identifier: DOID:0070455
Synonyms: autosomal dominant spastic paraplegia 79A; autosomal dominant spastic paraplegia 79A, with ataxia; SPG79A
Parent terms: is a autosomal dominant disease; is a hereditary spastic paraplegia
Evidence codes: IEA electronic annotation

Associated genes (1):
- uchl1 (ubiquitin carboxyl-terminal esterase L1 (ubiquitin thiolesterase)): implicated via orthology, IEA based on UCHL1 (Hsa)
